Organism: Homo sapiens
Source: Harmonizome dataset DisGeNET Gene-Disease Associations
Set type: disease
Association: gene-disease associations curated from genetic association studies
Measurement: genetic association by data aggregation from genome-wide association and other genetic association studies

Genes (104):
- TBC1D9 (TBC1 domain family member 9)
- CRP (C-reactive protein)
- LAMP1 (lysosome associated membrane protein 1)
- SOX2 (SRY-box transcription factor 2)
- IDS (iduronate 2-sulfatase)
- UGT1A1 (UDP glucuronosyltransferase family 1 member A1)
- SYNPO (synaptopodin)
- CTH (cystathionine gamma-lyase)
- PECAM1 (platelet and endothelial cell adhesion molecule 1)
- VEGFA (vascular endothelial growth factor A)
- TGFB1 (transforming growth factor beta 1)
- AGA (aspartylglucosaminidase)
- TNNT1 (troponin T1, slow skeletal type)
- VDR (vitamin D receptor)
- NOTCH3 (notch receptor 3)
- ICAM1 (intercellular adhesion molecule 1)
- ARSA (arylsulfatase A)
- TTR (transthyretin)
- ELF3 (E74 like ETS transcription factor 3)
- HNRNPA1 (heterogeneous nuclear ribonucleoprotein A1)
- FOS (Fos proto-oncogene, AP-1 transcription factor subunit)
- NT5E (5'-nucleotidase ecto)
- F5 (coagulation factor V)
- ACTB (actin beta)
- UGCG (UDP-glucose ceramide glucosyltransferase)
- G6PC1 (glucose-6-phosphatase catalytic subunit 1)
- PRKAG2 (protein kinase AMP-activated non-catalytic subunit gamma 2)
- PON1 (paraoxonase 1)
- RPS27 (ribosomal protein S27)
- UMOD (uromodulin)
- TNF (tumor necrosis factor)
- CHDH (choline dehydrogenase)
- MPEG1 (macrophage expressed 1)
- ACD (ACD shelterin complex subunit and telomerase recruitment factor)
- CD80 (CD80 molecule)
- MPO (myeloperoxidase)
- NOS2 (nitric oxide synthase 2)
- AGT (angiotensinogen)
- HNRNPA2B1 (heterogeneous nuclear ribonucleoprotein A2/B1)
- SOD2 (superoxide dismutase 2)
- MEFV (MEFV innate immunity regulator, pyrin)
- RPL36A-HNRNPH2 (RPL36A-HNRNPH2 readthrough)
- MANBA (mannosidase beta)
- TTK (TTK protein kinase)
- GAA (alpha glucosidase)
- PTGDS (prostaglandin D2 synthase)
- NAIP (NLR family apoptosis inhibitory protein)
- CTSA (cathepsin A)
- VCAM1 (vascular cell adhesion molecule 1)
- MGAM (maltase-glucoamylase)
- LAMP2 (lysosome associated membrane protein 2)
- ADIPOQ (adiponectin, C1Q and collagen domain containing)
- IL10 (interleukin 10)
- ABCB1 (ATP binding cassette subfamily B member 1)
- MCF2L (MCF.2 cell line derived transforming sequence like)
- IL6 (interleukin 6)
- SMUG1 (single-strand-selective monofunctional uracil-DNA glycosylase 1)
- CTSF (cathepsin F)
- SI (sucrase-isomaltase)
- ATAD1 (ATPase family AAA domain containing 1)
- MLC1 (modulator of VRAC current 1)
- BTK (Bruton tyrosine kinase)
- SCARB2 (scavenger receptor class B member 2)
- GUSB (glucuronidase beta)
- LRP2 (LDL receptor related protein 2)
- ARSB (arylsulfatase B)
- SELE (selectin E)
- C16orf82 (chromosome 16 open reading frame 82)
- APOE (apolipoprotein E)
- HNF1B (HNF1 homeobox B)
- INF2 (inverted formin 2)
- F10 (coagulation factor X)
- MYO5B (myosin VB)
- LCN2 (lipocalin 2)
- NPHS2 (NPHS2 stomatin family member, podocin)
- RAPGEF5 (Rap guanine nucleotide exchange factor 5)
- VWF (von Willebrand factor)
- HSPA1A (heat shock protein family A (Hsp70) member 1A)
- COL4A1 (collagen type IV alpha 1 chain)
- DPP4 (dipeptidyl peptidase 4)
- EPHA3 (EPH receptor A3)
- HSPA2 (heat shock protein family A (Hsp70) member 2)
- GLB1 (galactosidase beta 1)
- SMPD1 (sphingomyelin phosphodiesterase 1)
- GLA (galactosidase alpha)
- SFN (stratifin)
- PRDX2 (peroxiredoxin 2)
- DAAM2 (dishevelled associated activator of morphogenesis 2)
- IL1A (interleukin 1 alpha)
- G6PD (glucose-6-phosphate dehydrogenase)
- NAGA (alpha-N-acetylgalactosaminidase)
- PPBP (pro-platelet basic protein)
- GAL (galanin and GMAP prepropeptide)
- TLR4 (toll like receptor 4)
- PODXL (podocalyxin like)
- AMBP (alpha-1-microglobulin/bikunin precursor)
- IDUA (alpha-L-iduronidase)
- CDK5R1 (cyclin dependent kinase 5 regulatory subunit 1)
- NOS1 (nitric oxide synthase 1)
- HSPA1B (heat shock protein family A (Hsp70) member 1B)
- NOTCH1 (notch receptor 1)
- NOS3 (nitric oxide synthase 3)
- IL4 (interleukin 4)
- LGALS3 (galectin 3)

Gene set: Fabry Disease
OMIM mapping confirmed by DO. [SN]. (Human Disease Ontology, DOID_14499)
Link: https://www.disgenet.org/browser/0/1/0/C0002986
